microRNA set: pigmentation (GO:0043473)
Species: Mus musculus
Database: miEAA, GO Annotations indirect mature

microRNAs (134):
mmu-miR-1946b, mmu-miR-136-5p, mmu-miR-16-5p, mmu-miR-17-5p, mmu-miR-466l-5p, mmu-miR-1195, mmu-miR-582-5p, mmu-miR-5114, mmu-miR-694, mmu-miR-302a-3p, mmu-miR-1964-5p, mmu-let-7c-5p, mmu-miR-546, mmu-miR-494-3p, mmu-miR-466p-3p, mmu-miR-137-3p, mmu-miR-181a-5p, mmu-miR-466i-5p, mmu-miR-3470b, mmu-miR-429-3p, mmu-miR-449a-5p, mmu-miR-302b-3p, mmu-miR-134-5p, mmu-miR-34a-5p, mmu-miR-3102-3p,
mmu-miR-324-3p, mmu-miR-15a-5p, mmu-miR-290a-5p, mmu-miR-541-5p, mmu-miR-301b-3p, mmu-miR-449c-5p, mmu-miR-362-5p, mmu-miR-3473d, mmu-miR-124-3p, mmu-miR-1199-5p, mmu-miR-466p-5p, mmu-miR-195a-5p, mmu-miR-29b-3p, mmu-miR-466o-3p, mmu-miR-29c-3p, mmu-miR-339-5p, mmu-miR-5127, mmu-miR-10a-5p, mmu-miR-221-3p, mmu-miR-804, mmu-miR-185-5p, mmu-miR-1191a, mmu-miR-302d-3p, mmu-miR-125a-3p, mmu-miR-466m-3p,
mmu-miR-150-5p, mmu-miR-10b-5p, mmu-miR-709, mmu-miR-882, mmu-miR-511-3p, mmu-miR-141-3p, mmu-miR-665-3p, mmu-miR-223-3p, mmu-miR-466c-3p, mmu-miR-497a-5p, mmu-miR-1b-5p, mmu-miR-503-5p, mmu-miR-26a-5p, mmu-miR-466e-5p, mmu-miR-9-5p, mmu-miR-3110-5p, mmu-miR-425-5p, mmu-miR-155-3p, mmu-miR-216a-5p, mmu-miR-302c-3p, mmu-miR-128-3p, mmu-miR-1971, mmu-miR-1187, mmu-miR-222-3p, mmu-miR-24-3p,
mmu-miR-1981-5p, mmu-miR-291a-3p, mmu-miR-664-3p, mmu-miR-466d-5p, mmu-miR-466k, mmu-miR-1298-5p, mmu-miR-1904, mmu-miR-3089-5p, mmu-miR-204-5p, mmu-miR-3057-3p, mmu-miR-679-5p, mmu-miR-294-3p, mmu-miR-139-5p, mmu-miR-34c-5p, mmu-miR-3100-5p, mmu-miR-5125, mmu-miR-103-3p, mmu-miR-3097-3p, mmu-miR-3098-3p, mmu-miR-292a-5p, mmu-miR-105, mmu-miR-466a-5p, mmu-miR-297a-5p, mmu-miR-674-5p, mmu-miR-706,
mmu-miR-450b-3p, mmu-miR-741-3p, mmu-miR-122-5p, mmu-miR-466f-3p, mmu-miR-3473c, mmu-miR-34b-5p, mmu-miR-713, mmu-miR-449b, mmu-miR-1960, mmu-miR-466b-3p, mmu-miR-5101, mmu-miR-717, mmu-miR-3473a, mmu-miR-758-3p, mmu-miR-466q, mmu-miR-295-3p, mmu-miR-291b-5p, mmu-miR-3106-5p, mmu-miR-3059-5p, mmu-miR-375-3p, mmu-miR-490-3p, mmu-miR-193b-3p, mmu-miR-210-3p, mmu-miR-340-5p, mmu-miR-3105-3p,
mmu-miR-29a-3p, mmu-miR-3087-3p, mmu-miR-362-3p, mmu-miR-291a-5p, mmu-miR-329-3p, mmu-miR-149-5p, mmu-miR-451a, mmu-miR-875-3p, mmu-miR-200a-3p
